GO term: positive regulation of neutrophil extravasation
Species: Bos taurus
Database: Gene Ontology annotations
Description: Any process that activates or increases the frequency, rate or extent of neutrophil extravasation.
Identifier: GO:2000391
Parent terms: is a positive regulation of cellular extravasation; is a positive regulation of neutrophil migration; is a regulation of neutrophil extravasation
Regulates: positively regulates neutrophil extravasation
Aspect: biological process
Evidence codes: IBA biological aspect of ancestor; ISS sequence or structural similarity

Genes annotated directly (2):
- CD99 (CD99 molecule): involved in, IBA
- RIPOR2 (RHO family interacting cell polarization regulator 2): involved in, ISS
